Organism: Saccharomyces cerevisiae S288C
Source: Saccharomyces Genome Database phenotype annotations

Genes whose perturbation gives this phenotype (3):
- MRS3 (Fe(2+) transporter): overexpression, classical genetics, decreased cellular iron levels as measured by cytosolic gentisate 1,2-dioxygenase activity (c-GDO) PMID:24798331
- CCC1 (Ccc1p): null, classical genetics, decreased cellular iron levels as measured by cytosolic gentisate 1,2-dioxygenase activity (c-GDO) PMID:24798331
- HMX1 (Hmx1p): null, classical genetics PMID:12840010

Phenotype: chemical compound accumulation: decreased (iron molecular entity)
Parent terms: is a chemical compound accumulation: decreased
